# hemolytic disease of the fetus

Organism: Xenopus tropicalis
Source: Alliance of Genome Resources disease annotations
Evidence codes: IEA electronic annotation

A microcytic anemia that is characterized by Rho(D) incompatibility, which may develop when a woman with Rh-negative blood is impregnated by an individual with Rh-positive blood and conceives a fetus with Rh-positive blood, sometimes resulting in hemolysis.

Associated genes (8):
- fcgr1 (Fc receptor, IgG, high affinity I): implicated via orthology, IEA based on FCGR2A (Hsa)
- fcrla (high affinity immunoglobulin gamma Fc receptor I): implicated via orthology, IEA based on FCGR2A (Hsa)
- fcrlb (Fc receptor like B): implicated via orthology, IEA based on FCGR2A (Hsa)
- LOC100494132 (Fc receptor-like protein 6): implicated via orthology, IEA based on FCGR2A (Hsa)
- LOC100494460 (Fc receptor-like protein 2): implicated via orthology, IEA based on FCGR2A (Hsa)
- LOC116406858 (high affinity immunoglobulin gamma Fc receptor I-like): implicated via orthology, IEA based on FCGR2A (Hsa)
- LOC116406860 (Fc receptor-like protein 3): implicated via orthology, IEA based on FCGR2A (Hsa)
- XB5960289 (provisional ortholog of Fc receptor like 4): implicated via orthology, IEA based on FCGR2A (Hsa)

Further genes annotated to more specific terms (5):
piezo1 mdfic ephb4 tm7sf2 lbr

Identifier: DOID:1098
Synonyms: alloimmune HDFN; EF - erythroblastosis foetalis; Erythroblastosis Fetali; Erythroblastosis Fetalis; fetal erythroblastosis; haemolytic disease due to rhesus isoimmunisation
Parent terms: is a microcytic anemia; is a immune system disease; is a Fetal Diseases; is a Infant, Newborn, Diseases
Child terms with annotated genes: Hydrops Fetalis (5)
